Organism: Homo sapiens
Source: Probes & Drugs

Targets (4):
- RAMP1 (receptor activity modifying protein 1): antagonist; biochemical pActivity 7.5
- CALCA (calcitonin related polypeptide alpha): cellular pActivity 10.85
- CALCR (calcitonin receptor): antagonist; biochemical pActivity 7.5
- CALCRL (calcitonin receptor like receptor): antagonist; biochemical pActivity 10.85; cellular pActivity 10.25

Compound: OLCEGEPANT
